Organism: Rattus norvegicus
Source: Gene Ontology annotations
Aspect: molecular function
Evidence codes: IEA electronic annotation; ISO sequence orthology

Genes annotated directly (1):
- Zbtb43 (zinc finger and BTB domain containing 43): enables, IEA; ISO

Further genes annotated to more specific terms (2):
Mtor, Optn

GO term: RNA polymerase III general transcription initiation factor binding
Binding to an RNA polymerase III transcription factor, a protein required to initiate or regulate transcription by RNA polymerase III.
Identifier: GO:0001025
Parent terms: is a general transcription initiation factor binding
Child terms with annotated genes: TFIIIA-class transcription factor binding (1); TFIIIC-class transcription factor complex binding (1)
